# Phalloidine

Organism: Homo sapiens
Source: Harmonizome dataset CTD Gene-Chemical Interactions
Set type: chemical
Association: gene-chemical associations by manual literature curation
Measurement: association by literature curation

Genes (7):
ABCB1, ABCB11, ABCC2, KEAP1, NFE2L2, SLCO1B1, SLCO1B3

Link: http://ctdbase.org/detail.go?type=chem&acc=D010590
